# GOBP_NEUTROPHIL_CHEMOTAXIS

Organism: Mus musculus
Source: MSigDB 2026.2.Mm, GO biological process

neutrophil chemotaxis

Members (95):
- Cxcl1 (C-X-C motif chemokine ligand 1)
- Cxadr (coxsackie virus and adenovirus receptor)
- Ccl3 (C-C motif chemokine ligand 3)
- Itgb2 (integrin beta 2)
- Itgb2l (integrin beta 2-like)
- Vav1 (vav guanine nucleotide exchange factor 1)
- Pde4d (phosphodiesterase 4D, cAMP specific)
- Cxcl13 (C-X-C motif chemokine ligand 13)
- Lbp (lipopolysaccharide binding protein)
- Cxcl10 (C-X-C motif chemokine ligand 10)
- C1qbp (complement component 1, q subcomponent binding protein)
- Mpp1 (membrane protein, palmitoylated)
- Ccl27a (C-C motif chemokine ligand 27A)
- C3ar1 (complement component 3a receptor 1)
- Tgfb2 (transforming growth factor, beta 2)
- Srp54a (signal recognition particle 54A)
- Ripor2 (RHO family interacting cell polarization regulator 2)
- Csf3r (colony stimulating factor 3 receptor)
- Ccl21b (C-C motif chemokine ligand 21B (leucine))
- Mospd2 (motile sperm domain containing 2)
- Prkca (protein kinase C, alpha)
- Ifng (interferon gamma)
- Rac2 (Rac family small GTPase 2)
- Pf4 (platelet factor 4)
- Itgam (integrin alpha M)
- S100a9 (S100 calcium binding protein A9 (calgranulin B))
- Slc37a4 (solute carrier family 37 (glucose-6-phosphate transporter), member 4)
- Gm5849 (predicted gene 5849)
- C5ar2 (complement component 5a receptor 2)
- Jaml (junction adhesion molecule like)
- Xcl1 (chemokine (C motif) ligand 1)
- Cxcl5 (C-X-C motif chemokine ligand 5)
- Pik3ca (phosphatidylinositol-4,5-bisphosphate 3-kinase catalytic subunit alpha)
- Ccr7 (C-C motif chemokine receptor 7)
- Cd74 (CD74 antigen (invariant polypeptide of major histocompatibility complex, class II antigen-associated))
- Sell (selectin, lymphocyte)
- Itga1 (integrin alpha 1)
- Trem3 (triggering receptor expressed on myeloid cells 3)
- Ccl2 (C-C motif chemokine ligand 2)
- Vav3 (vav guanine nucleotide exchange factor 3)
- Cxcl15 (C-X-C motif chemokine ligand 15)
- Perp (PERP, TP53 apoptosis effector)
- Il17b (interleukin 17B)
- C5ar1 (complement component 5a receptor 1)
- Jam3 (junction adhesion molecule 3)
- Il23a (interleukin 23, alpha subunit p19)
- Tnfaip6 (tumor necrosis factor alpha induced protein 6)
- Lgals3 (lectin, galactose binding, soluble 3)
- Dpep1 (dipeptidase 1)
- Fcer1g (Fc receptor, IgE, high affinity I, gamma polypeptide)
- Cxcl17 (C-X-C motif chemokine ligand 17)
- Fcgr3 (Fc receptor, IgG, low affinity III)
- Ccl28 (C-C motif chemokine ligand 28)
- Dysf (dysferlin)
- Ednra (endothelin receptor type A)
- Gpr35 (G protein-coupled receptor 35)
- Cklf (chemokine-like factor)
- Edn1 (endothelin 1)
- Bsg (basigin)
- Dpp4 (dipeptidylpeptidase 4)
- Bst1 (bone marrow stromal cell antigen 1)
- Ppia (peptidylprolyl isomerase A)
- S100a8 (S100 calcium binding protein A8 (calgranulin A))
- Itga9 (integrin alpha 9)
- Cxcl3 (C-X-C motif chemokine ligand 3)
- Cxcl9 (C-X-C motif chemokine ligand 9)
- Dnm1l (dynamin 1-like)
- Ccl19 (C-C motif chemokine ligand 19)
- Mcu (mitochondrial calcium uniporter)
- Pikfyve (phosphoinositide kinase, FYVE type zinc finger containing)
- Edn3 (endothelin 3)
- Cxcl2 (C-X-C motif chemokine ligand 2)
- Trem1 (triggering receptor expressed on myeloid cells 1)
- Myo1f (myosin IF)
- Tirap (toll-interleukin 1 receptor (TIR) domain-containing adaptor protein)
- Rac1 (Rac family small GTPase 1)
- Nod2 (nucleotide-binding oligomerization domain containing 2)
- Thbs4 (thrombospondin 4)
- Camk1d (calcium/calmodulin-dependent protein kinase ID)
- Pde4b (phosphodiesterase 4B, cAMP specific)
- Spp1 (secreted phosphoprotein 1)
- Ppib (peptidylprolyl isomerase B)
- Slit2 (slit guidance ligand 2)
- Il1b (interleukin 1 beta)
- Nckap1l (NCK associated protein 1 like)
- Syk (spleen tyrosine kinase)
- Cxcr2 (C-X-C motif chemokine receptor 2)
- Cxcr1 (C-X-C motif chemokine receptor 1)
- Dapk2 (death-associated protein kinase 2)
- Prex1 (phosphatidylinositol-3,4,5-trisphosphate-dependent Rac exchange factor 1)
- Cx3cl1 (C-X3-C motif chemokine ligand 1)
- Gbf1 (golgi-specific brefeldin A-resistance factor 1)
- Edn2 (endothelin 2)
- Mdk (midkine)
- Ccl21a (C-C motif chemokine ligand 21 (serine))

Exact source: GO:0030593
